selenocysteine insertion sequence binding
Dictyostelium discoideum, Gene Ontology annotations

Binding to a selenocysteine insertion sequence (SECIS), a regulatory sequence within mRNA which directs incorporation of a selenocysteine at a stop codon (UGA) during translation.

Identifier: GO:0035368
Synonyms: SECIS binding
Parent terms: is a mRNA binding
Aspect: molecular function
Evidence codes: IEA electronic annotation

Genes annotated directly (1):
- DDB_G0279323 (hypothetical protein): enables, IEA
